# ZNF473 (zinc finger protein 473)

Organism: Homo sapiens
Source: ChEA3 tissue library, breast
Content: genes co-expressed with the factor in samples of this tissue

Co-expressed genes (300):
MTCP1, RP11-344A7.1, RP11-811I15.1, KRT18P38, HIGD1AP17, RP11-537H15.4, IGHEP1, SPEM1, NKX2-4, IFNWP4, RP11-23B5.2, OR2AQ1P, RP11-46P12.1, AC018735.1, AK6P1, LL22NC03-84E4.11, POLR3GP2, FAM90A22, OR10AA1P, SPEM2, PNPLA1, RP11-567B20.1, RP11-61K20.1, RP11-56P9.6, RP11-46D6.5,
LRRC74A, STRADBP1, RP11-446H18.1, RP11-301G19.2, POU4F3, RPL7P22, CTD-2037K23.1, RP11-191H23.1, XRCC6P5, FRMPD2B, OR5BJ1P, RP11-46D6.4, RP11-72M10.4, USP17L8, PSORS1C1, DUX4L32, AC017081.2, ZNF660, RP11-393N4.1, PSORS1C2, AC005154.7, RP11-211A18.1, CLEC4GP1, OR13K1P, GSTA11P,
TUBB1P1, FAM90A4P, SAPCD2P3, RP11-586E1.1, UGT3A1, HMGB3P2, RP11-384D10.1, AADACL3, SPZ1, POLR3K, AP000721.4, EIF4E1B, CTBP2P4, RP11-272G22.3, RP11-81B10.2, BST1, OR7E111P, SUN3, SLC35F4, RP3-422G23.4, RP11-485B17.10, MST1L, PFN1P12, TP53TG5, CTD-2126E3.5,
TRIL, RPS12P21, CTC-360J11.7, HCAR2, TUBB8P11, NF1P8, GJB6, RPL7P12, MADCAM1, USP17L11, TAF3, USP17L15, NEXMIF, STX1A, SLC1A7, BRCC3P1, HSPA12A, PRPF38AP1, TMEM72, RP11-622O11.5, OXCT2, GLB1L, RP3-336K20__B.2, RP1-95L4.3, USP17L17,
LCE1A, CH17-13I23.2, TMEM238L, OR7E155P, CTD-2530H12.5, FRMPD2, KB-1027C11.4, OR4C48P, IGKV1OR1-1, ERG, RP11-59E19.3, RP11-432M8.12, RP11-687F6.4, RPL21P104, USP17L9P, TLL2, FRMPD3, AC019109.1, SLC60A2, NDST2, RP11-505K9.4, PRELID3A, RP11-432M8.5, IZUMO2, RP11-597D13.7,
PFN1P4, OTUD4P1, AC009487.6, AC073465.1, RP11-1281K21.3, RYR3, ZNF543, RP11-321E2.2, LHX9, RP11-67P15.1, BUD23, RP1-40G4P.1, PASK, SCIMP, CPQ, ARMH3, THSD7B, FAM90A24, CPNE6, USP17L16P, PFN1P3, KYNUP2, CLUH, RUNX3, DUX4L46,
SYT15, MAGOH2P, RP11-250H24.6, TUBB3P1, MST1P2, USP17L6P, USP17L14P, MPPE1P1, AC012078.2, RP11-359B20.1, LDB1, RP1-273G13.1, PSMB3P2, COQ6, RLN3, SLC51B, RPL3P11, HMGB1P39, USP17L10, NF1P6, OR7E108P, CHST5, ARHGAP42P4, AC002310.10, VNN3P,
ABC7-42404400C24.1, ZNF737, TUBB8P6, MROH8, RP11-134E15.1, NKAIN3, RP11-166N6.3, RP11-362I1.2, SLC17A4, RP3-389A20.2, AC004893.10, SLC13A3, FTLP6, C5orf47, LRRC37A5P, WFDC3, FAM90A2P, RP11-472B18.1, CEACAM20, OR10AK1P, SYT6, GOLGA8VP, RP11-29O6.2, RP4-756H11.5, REST,
AGMO, FAM90A10, FAM90A12, GS1-124K5.12, MAK, RP11-432M8.9, USP45, AFAP1, TTC41P, USP17L7, ARHGAP42P5, TUBB4B, MLECP1, CH17-60O17.11, IGHVII-44-2D, FAM90A26, TNFRSF9, SEC23IP, RP11-62H7.2, LINC03041, KARS1P2, ZNF843, PPIL3, CRAT, RP11-501C14.9,
RPL6P25, RP11-640M9.4, POMGNT1, ZNF776, FAM90A9, CHRNA3, TUBB8P10, LINC01347, SDR42E1, PPP1R3D, CFAP68, ZFP37, DCAF11, CHCHD3, ZNF620, TPM3P7, HSF5, BHLHA15, RFTN2, GCK, BIRC5, LRRC37A15P, ETF1P2, ZNF583, USP17L2,
TSLIG3B, CTD-2006C1.13, CLPX, CALHM1, TUBB8P4, CFAP52, FAM161A, HSD17B1, PNOC, MSS51, TUBB8P5, ANXA13, ZNF229, CRIPTO, ZBTB8B, TCP11X3P, SMCO4, IFT25, IGKV1OR2-118, ZNF226, TIPIN, RP1-34L19.1, RPL9P32, NUTF2P5, DBF4,
TUBB8P3, EBPL, TUBB8P1, PIGBOS1, AC008069.2, RASGRP4, ACER2, CFL1P1, RP11-1H8.4, ANKRD40, RXRB, MTND2P12, AKAP5, AC026954.6, L1TD1, MEAF6, RP11-280O24.3, RP4-777G9.1, VSX1, TUBB8P8, NBPF1, ARPIN, RP11-220D10.1, EXOSC2, FAM217B
